Organism: Danio rerio
Source: Gene Ontology annotations
Aspect: biological process
Evidence codes: IBA biological aspect of ancestor

Genes annotated directly (3):
- plin1 (perilipin 1): involved in, IBA
- plin3 (perilipin 3): involved in, IBA
- zgc:77486 (zgc:77486): involved in, IBA

GO term: positive regulation of triglyceride storage
Any process that increases the rate, frequency or extent of sequestering of triglyceride. Triglyceride sequestration is the process of binding or confining any triester of glycerol such that it is separated from other components of a biological system.
Identifier: GO:0010890
Synonyms: positive regulation of sequestering of triacylglycerol; positive regulation of sequestering of triglyceride; positive regulation of triglyceride sequestration
Parent terms: is a positive regulation of lipid storage; is a regulation of triglyceride storage
Regulates: positively regulates triglyceride storage
